cardiac conduction
Gallus gallus, Gene Ontology annotations

Transfer of an organized electrical impulse across the heart to coordinate the contraction of cardiac muscles. The process begins with generation of an action potential (in the sinoatrial node (SA) in humans) and ends with a change in the rate, frequency, or extent of the contraction of the heart muscles.

Identifier: GO:0061337
Parent terms: is a regulation of heart contraction
Child terms with annotated genes: cell communication involved in cardiac conduction (19); regulation of heart rate by cardiac conduction (26)
Aspect: biological process
Evidence codes: IBA biological aspect of ancestor; IEA electronic annotation; ISS sequence or structural similarity

Genes annotated directly (4):
- A0A8V1A1B4: involved in, IBA
- CACNA1C (calcium voltage-gated channel subunit alpha1 C): involved in, IEA; ISS
- KCNQ1 (potassium voltage-gated channel subfamily Q member 1): involved in, IEA
- SCN4B (sodium voltage-gated channel beta subunit 4): involved in, IBA

Further genes annotated to more specific terms (26):
- KCNJ2 (Potassium inwardly rectifying channel subfamily J member 2)
- ANK2 (ankyrin 2)
- LOC395944 (voltage-gated sodium channel SNS)
- KCNH2 (potassium voltage-gated channel subfamily H member 2)
- KCNE5 (potassium voltage-gated channel subfamily E regulatory subunit 5)
- JUP (junction plakoglobin)
- KCNE2 (potassium voltage-gated channel subfamily E regulatory subunit 2)
- CAV1 (caveolin 1)
- CACNA2D1 (calcium voltage-gated channel auxiliary subunit alpha2delta 1)
- HCN4 (hyperpolarization activated cyclic nucleotide gated potassium channel 4)
- RYR2 (ryanodine receptor 2)
- KCNE4 (potassium voltage-gated channel subfamily E regulatory subunit 4)
- AKAP9 (A-kinase anchoring protein 9)
- SRC (SRC proto-oncogene, non-receptor tyrosine kinase)
- KCNH6 (potassium voltage-gated channel subfamily H member 6)
- GJC3 (gap junction protein gamma 3)
- PKP2 (plakophilin 2)
- DSP (desmoplakin)
- CACNB2 (calcium voltage-gated channel auxiliary subunit beta 2)
- KCNJ5 (Potassium inwardly rectifying channel subfamily J member 5)
- CTNNA3 (catenin alpha 3)
- GJA5 (gap junction protein alpha 5)
- KCNE1 (potassium voltage-gated channel subfamily E regulatory subunit 1)
- DSG2 (desmoglein 2)
- KCNE3 (potassium voltage-gated channel subfamily E regulatory subunit 3)
- CACNA1D (calcium voltage-gated channel subunit alpha1 D)
